GO term: CXCR3 chemokine receptor binding
Species: Sus scrofa
Database: Gene Ontology annotations
Description: Binding to a CXCR3 chemokine receptor.
Identifier: GO:0048248
Parent terms: is a CXCR chemokine receptor binding
Aspect: molecular function
Evidence codes: IEA electronic annotation; ISS sequence or structural similarity

Genes annotated directly (2):
- CXCL11 (C-X-C motif chemokine ligand 11): enables, IEA
- LOC100520680 (platelet factor 4): enables, ISS
